Gene list: ifngr1
Organism: Homo sapiens
Source: Harmonizome dataset GeneRIF Biological Term Annotations
Set type: biological term
Association: gene-biological term associations from literature-supported statements describing functions of genes
Measurement: association by literature curation
interferon gamma receptor 1. This gene (IFNGR1) encodes the ligand-binding chain (alpha) of the gamma interferon receptor. Human interferon-gamma receptor is a heterodimer of IFNGR1 and IFNGR2. A genetic variation in IFNGR1 is associated with susceptibility to Helicobacter pylori infection. In addition, defects in IFNGR1 are a cause of mendelian susceptibility to mycobacterial disease, also known as familial disseminated atypical mycobacterial infection. [provided by RefSeq, Jul 2008] (NCBI Entrez Gene Database, 3459)

Genes (13):
EGR3 GSTP1 GSTT1 IFN1@ IFNG IFNGR1 IFNGR2 IL10 IRF1 NAB1 SOCS1 TNF TNFRSF1A
